regulation of lysosomal lumen pH (GO:0035751)
Mus musculus, miEAA, GO Annotations indirect mature

microRNAs (7):
mmu-miR-466l-3p, mmu-miR-142a-5p, mmu-miR-205-5p, mmu-miR-677-5p, mmu-miR-3074-2-3p, mmu-miR-540-3p, mmu-miR-1199-5p
